microRNA set: PAXIP1
Species: Homo sapiens
Database: miEAA, miRTarBase mature

microRNAs (2):
- hsa-miR-32-5p
- hsa-miR-339-5p
